Organism: Aspergillus nidulans FGSC A4
Source: Gene Ontology annotations
Aspect: cellular component
Evidence codes: IBA biological aspect of ancestor; IEA electronic annotation

Genes annotated directly: part of, IBA; IEA (23):
ANIA_00247, ANIA_00305, ANIA_00475, ANIA_00745, ANIA_00796, ANIA_01319, ANIA_01434, ANIA_01474, ANIA_02077, ANIA_02147, ANIA_02759, ANIA_04456, ANIA_05875, ANIA_06171, ANIA_06265, ANIA_06334, ANIA_07458, ANIA_08183, ANIA_08293, ANIA_10052, ANIA_10865, nop58, sik1

Genes annotated directly: part of, IBA (15):
- ura7 (small subunit rRNA maturation protein UTP4)
- bfr2
- utp10 (snoRNA-binding rRNA-processing protein UTP10)
- ANIA_04916 (ribosomal 40S subunit protein S7)
- ANIA_06679 (ribosomal 40S subunit protein S13)
- ANIA_03938 (putative HEAT repeat protein (DRIM))
- ANIA_03455 (rRNA-processing protein UTP22)
- lcp5 (small subunit rRNA maturation protein LCP5)
- noc4 (ribosome biosynthesis protein NOC4)
- utp25
- ANIA_01164 (rRNA-processing protein SAS10)
- ANIA_04298 (rRNA-processing protein MPP10)
- ANIA_03038 (rRNA 2'-O-methyltransferase fibrillarin-like protein)
- ANIA_04226 (rRNA-processing protein SOF1)
- ANIA_05010 (snoRNA-binding rRNA-processing protein UTP6)

Genes annotated directly: part of, IEA (9):
- ANIA_00647 (snoRNA-binding rRNA-processing protein IMP4)
- ANIA_01983 (uncharacterized protein)
- ANIA_03413 (40S ribosomal protein uS5)
- ANIA_04460 (U3 snoRNA-associated protein UTP13)
- ANIA_06585 (ATP-dependent RNA helicase ECM16)
- ANIA_09398 (snoRNA-binding rRNA-processing protein ENP1)
- ANIA_11162 (WD repeat protein)
- dbp4 (RNA-dependent ATPase HCA4)
- pno1

GO term: small-subunit processome
A large ribonucleoprotein complex that is an early preribosomal complex. In S. cerevisiae, it has a size of 80S and consists of the 35S pre-rRNA, early-associating ribosomal proteins most of which are part of the small ribosomal subunit, the U3 snoRNA and associated proteins.
Identifier: GO:0032040
Synonyms: small subunit processome; SSU processome
Parent terms: is a preribosome; is a nuclear protein-containing complex; part of nucleolus
